Set: aromatic amino acid family metabolic process (GO:0009072)
Species: Saccharomyces cerevisiae
Database: YeastEnrichr library GO Biological Process 2018
Set type: genes annotated to a Gene Ontology biological process

Genes (9):
ARO4, ARO2, ARO9, ARO7, ARO80, ARO8, TYR1, BNA5, ARO3
